Organism: Homo sapiens
Source: Harmonizome dataset BioGPS Human Cell Type and Tissue Gene Expression Profiles
Set type: cell type or tissue
Association: gene-cell type or tissue associations by differential expression of gene across cell types and tissues
Measurement: gene expression by microarray

High expression (1105):
OPA3, PIMREG, WNT6, PPP1R26, XRCC3, ACTN4, CHPF, STRA6, TEAD4, SLC35C1, SGPL1, SLC52A2, SCML1, GET4, EVA1C, SOWAHA, LLGL2, CCDC57, MPZL2, KRT18, NGFR, CMTM8, LOC146795, AGRN, NTSR1,
LIMS3, LIMS1, PPFIBP1, FGF19, THEM6, BAMBI, MST1R, WNT5A, RANBP17, CTDSPL, AXIN2, APCDD1, ZNF488, HOXB6, HOXB7, HOXB5, DHRS2, CTDNEP1, FGF3, NKD1, RTEL1, SLC10A3, ETV5, ETV4, MYO1D,
PPP1R2, S100A3, NUDT15, TRIM47, ASPSCR1, TNS4, PLPP2, HMGA1, APEX2, NSMF, OSBPL3, MICALL2, SPRY4, KRT23, PDLIM4, PLEC, NFE2L3, INHBB, CDC6, SLC16A5, CLDN4, EDAR, FOSL1, MSX1, CDK8,
SLCO4A1, NUP42, PRKRIP1, CSF2, CCND1, LAMA5, HIKESHI, ACTL6A, SLC48A1, ANO1, APOBEC3B, SLC1A5, GTF2IRD1, FAIM, EFNB1, RBP1, SLC2A3, LINC00479, GPSM2, TEX10, MNX1, PSMD3, DNTTIP1, COL9A3, CHST14,
CHST11, COPS6, NT5DC4, IRAK1, PKN3, MRM2, BCL7B, TTI1, WDR74, LIF, SCN4B, ARIH2, FOXL2, ITGB5, SSNA1, TAF15, WWC1, TAF6, APOBEC3G, MYH7B, TRAF7, KRT8, PRPF6, ACTN1, PALD1,
TP53, CAPN1, SLC29A2, FLII, KRT81, PDAP1, HAUS7, GSS, IGF2BP2, RBM42, POLR2J, SLC35H1, PQBP1, VAPB, BARX2, PTTG1IP, IPO7, KDELR1, TPD52L2, TRIM16, MCM7, ELL, PSMB6, UXS1, SHB,
UBE3C, AATF, STAU1, IFRD1, DRAP1, ARHGDIA, PPME1, LMBR1, POLA2, CDK3, NET1, PLOD3, CYP24A1, HIP1, CTNNA1, KRT8P12, PSMD13, SLC7A1, FAM50A, NUDT14, UBA2, DDX52, STAG1, PIK3C2A, LRRC61,
POLR2J2, CBX3, HGS, CTR9, KLHL5, WDR83, RAD23B, YES1, POP7, SCRN2, TOMM34, SOX9, LGR6, PLP2, TRIP6, EPHA2, APEH, DUSP6, UBA1, BCAP31, YKT6, SAE1, NABP2, ADAM20, CACNG6,
PSMC3, JAG2, ATG101, GARRE1, SMARCD2, RPS3, SLC3A2, MGAT4B, SMURF2, MAGEF1, PSMC4, KRTAP6-3, KRTAP5-8, BUD31, IER5, IFRD2, RECQL, MDK, ITGB4, GGH, UBE2C, PRKD3, MARS1, TRIM28, TRAF3,
MIA, ARPC1A, RRP1B, LASP1, SUN1, B4GALT5, STK24, ZNF79, LSM5, RCC1L, SSB, IER3, YAP1, VCP, SUMO3, ITPR3, MRPS2, RB1, BCAR3, BMP7, EIF6, CCT6A, FAM131C, PDGFA, ABHD11,
NAA10, LRFN4, HOXB3, LTBP3, TNK2, RFC2, QTRT2, ITGA3, TINAGL1, KRIT1, FTSJ1, USP39, FLNB, EIF4H, RNF167, OBSL1, GATAD1, SUV39H1, ZBED10P, PSMC2, TLCD3A, TIMCC, E2F6, NUDT6, PHLDA2,
HSPBP1, ZNRF3, CAD, MOSPD1, BCL2L1, SLC17A9, FKBP10, LAMB3, PSG6, PSG7, PSG4, PSG5, PSG1, ENTR1, AMH, KLK10, DNAJC15, SERINC2, FJX1, CST2, CST1, CST4, LRRC42, MOGS, KRT19,
TRRAP, LSR, ANKRD1, TGM2, HMGA2, CLCN2, PKN1, SCN5A, RNF43, EPS8L2, SLC6A9, PARP3, BIK, PLCB3, COL13A1, NFIX, SOX12, C2CD3, ITGA6, OR7E12P, OXR1, PSPH, PTMS, DOLK, AOPEP,
SENP3, WRAP53, AURKB, CEP55, CDK16, AURKA, RFT1, SSH3, PRPF4, TTF2, MELK, RSBN1L, PSMD2, SHMT2, ARFGAP1, SPINT1, DCUN1D2, ARF4, ECT2, MEPCE, MED4, H1-0, POLM, NOP16, RRP12,
PSG9, NIBAN2, SLC16A11, RNASEH1, ACTR5, MAN1B1, HNRNPLL, EFNA4, ADRA2C, RGL3, CNPY2, DPM1, ACOT9, POLR1E, UBE2S, SEM1, RYK, TSEN34, RALY, POC1A, POLD1, CREB3L3, TK1, PNKP, LMNB2,
MTA1, TNFRSF12A, CTNNB1, H2AZ1, LOC100507630, TGIF1, GNL1, SIGMAR1, NFRKB, CIRSR, DARS1, ZKSCAN5, NPLOC4, UFM1, XPOT, ZFP36L1, C19orf33, NAT14, SLMAP, SPATA31F2P, CD9, DVL1, METTL9, DSPP, PSAT1,
INTS13, FANCG, PLXNA1, SLC16A3, RCN1, METTL5, GLB1, SCYL1, EIF3B, SLC39A13, ZNF768, UBE2A, RRS1, MYC, GLB1L2, DDX56, ADRM1, AVL9, L1CAM, NONO, NXN, DBN1, RGP1, ANXA3, PPDPF,
PLXNB1, SNRPB, TM9SF4, RHEB, CRTAP, DOK1, CARS1, PSG2, PPP1R37, GTF2F1, RPS19, GMPPA, ZFPL1, FUBP3, SACK1D, CBX8, DPY19L1, CKAP2, PRICKLE3, PRMT3, CBX4, F12, PRAMEF10, PRF1, KRT13,
CHAF1B, MSLN, EN2, MEAK7, TRIB3, BMP4, STC2, BMAL2, GJB1, SERPINE1, TMT1B, ELMO3, GAL, E2F1, CLDN7, DDX11, CCNL2, HOXC10, NFKBIB, RAB17, PCBD1, NMT2, CRABP2, LAMA3, ZDHHC4,
SRD5A1, HNRNPUL1, TPRA1, GCC1, PKP3, CUEDC1, MED22, RPL28, ADAMTS8, ROCK2, PTS, GNB2, CYB5B, ELP4, INTS1, SNAPC4, DUSP14, PUS7, MAD2L1, CPNE1, SPATS2L, IRF3, CCT7, BIRC7, PTCH1,
GEMIN7, HES1, ETFB, BAIAP2L1, MAGOHB, FAHD2A, PCID2, SLC75A1, PXN, EXOSC7, ZNHIT1, L2HGDH, LAS1L, YEATS2, SERTAD1, PRMT1, PSG3, PSMC5, THAP3, TGM6, GAR1, EEF1G, UBL4A, PSMD11, MAPK9,
UBE2M, TBC1D19, MAP1LC3C, GJB3, PRELID1, CDC42EP1, PSMA7, TOP3A, ZFAND2B, BACE2, KIZ, TCOF1, TOP2A, CNOT3, EPS8L3, KDELR3, POLR2H, EIF5A, PREB, SYVN1, STOML2, DLGAP4, SEH1L, ACADVL, ANXA2P2,
SLC35D2, NDUFA12, G6PC3, SLC16A8, CAPN15, PTPN23, PCNA, CIZ1, FLNA, CYP51A1, RPAP3, MIIP, NUFIP1, PTK7, DPP3, NSUN5, SLC7A5, TMEM185B, FADD, HM13, MAL2, TEX28, TRIB1, MCAT, TNFRSF8,
OR52D1, INF2, DNAJC1, ASNS, COASY, PHLDA3, DNAAF2, MAIP1, PIH1D1, ASXL1, BRD9, SLC2A1, NQO1, MRPL12, VGF, CBR3, CBS, KRT5, TMEM45B, CDCP1, ALDH1A3, FERMT1, PDE9A, GLA, ADORA2B,
PKP2, ASF1B, ABCC3, FOXM1, TRIM29, STIMATE, RPH3AL, ATAD3A, KLK15, SPC25, PDGFB, SHC1, PIR, MYBBP1A, ABCF2, LRP5, NLK, KISS1, HOOK2, MRPL17, NELFCD, TXLNA, C11orf58, CRK, NAT10,
SNHG20, KIF14, UQCRC1, RBM12, ZNF648, TOR1B, BUD23, ROMO1, NCBP2, ARG2, PAF1, NKD2, RBBP7, MAPRE1, ACTR1B, ST14, LMNA, ANXA6, AMACR, PSMD8, AHSA2P, NAGLU, SGTA, TMEM147, KPNA2,
CXCL16, PAXIP1, AHCY, SEPTIN9, CDR2L, ACAD9, CDC25B, PRELID3B, PLAUR, QPCT, CHMP4C, KLK7, ATN1, SOX13, UNG, COL18A1, MYOF, EIF2A, FKBP4, RPS16, NTMT1, CPSF4, ACSL4, RAP2C, OR51G2,
PLEK2, RRM2, FBXL6, PRSS22, GTF2I, PPARD, MAFF, CLN6, TFPT, EPCAM, STIP1, HNRNPAB, VDR, JOSD2, SLC5A3, PMPCB, MFN2, HYAL2, PPP1CA, SRGAP2, U2AF2, NSUN5P2, ATF1, ENO1, NSUN5P1,
GPC1, AGPAT2, NOP56, RAD54L, DKC1, SPRED2, CDC20, SCIN, PTGES3, S100A11, UGCG, UMPS, EXOSC5, SPR, MSH2, PSMC3IP, RELB, KIF23, MRTO4, UPF3B, FOXD1, FZD2, HJURP, GPR35, GPRC5A,
PITX1, ACCS, C1orf116, CDH3, MALL, NSDHL, LTBP4, HOXB8, HOXA10, ZGPAT, DNTT, SOWAHC, NLE1, MAPK13, NDUFA9, RAB20, PHLDA1, EIF4G1, ANKRD40, ZXDC, C1QBP, POLG2, MRPL11, SNRNP200, TXNDC17,
TNIP1, METTL1, NUP188, TMEM120A, NDUFS6, TUBB2B, TBCD, CMAS, ESPL1, RPLP0, CSTF1, ADAM9, FASTKD4, PTPN3, UGT3A2, UBE2E3, MATN1, GALNT6, RCCD1, POLR2F, DNPEP, ATP13A3, TPST1, MRPS12, PHB1,
HTATIP2, ISOC2, BRCA1, TRAF4, KPNA4, TAF5L, NELFB, ITGA7, AAMP, CDCA3, HOXA1, ZNF12, CDKN2A, EMD, TMEM125, FAAP24, NAB2, RANGAP1, PDCD5, CDCA5, NOC2L, SPINT2, TRMT61B, VDAC1, ACOT8,
PMPCA, GTF3A, DVL2, NUP54, SLC9A8, KDELR2, FAM156A, WSCD1, EIF1AX, DYNC2I2, DHCR7, UCHL3, NANS, ACP1, DAZAP1, PRR7, RFNG, MRPL3, ARCN1, SLC35F2, TJP2, SART1, SEMA3B, TMEM115, TMEM14B,
SDC4, CHCHD3, MTHFD2, LRRC8A, RFWD3, ASS1, PAFAH1B3, CCDC22, TNFRSF1B, ZMYND19, ABHD14B, PDCD6, WDR46, NCAPD2, KLK6, KRT6B, PRM1, CST6, CST7, IL15RA, CD70, BOD1, SLC25A24, JADE3, WDR81,
PORCN, PPFIA1, PALS2, MRGBP, RUVBL2, GPRC5C, MCM4, PTK6, TSPAN4, TGFA, CLIP2, TPT1, TWF1, SEPTIN10, CAPG, TBC1D29P, NR1H2, LDLR, RAB5IF, ZFHX3, CGREF1, TPBG, XRCC6, AMOTL2, MCM2,
IRF5, RBM18, ERCC3, TAX1BP3, PPP2CA, GINS1, SLURP1, SAV1, ATOX1, HSPD1, TUBA3D, H2AX, RPAP1, PPP1R13L, NUCLEOLIN, BCL2L12, HOXB2, ADSS1, POR, CENPA, DUS4L, PCGF2, MYRF, SUPT6H, COPB2,
CD58, ELK3, TMEM38B, ART1, AKT1, KIF22, GLS2, TOPBP1, RNF6, DIDO1, CHMP2A, TKT, H2BC5, RHOF, C11ORF48, PIGU, MAZ, RASSF7, RBP7, STRN4, MRPL19, TPX2, CCDC78, CC2D1A, SLC38A5,
DOCK9, ABTB1, HOXD9, NUDT22, AVPR1A, WDR45, ATP1B3, SCNN1A, ATG2A, CDK4, SYNCRIP, LAMP3, AGBL5, DCP1B, ISCA2, PILRB, STRA13, GTF3C5, ATP6AP2, RUNX1, HSD17B10, TTC7A, MTMR1, SLC2A4RG, PLS1,
PPL, WDR13, MIF4GD, H2AZ2, NXT1, RPL35, POMZP3, NAA50, SLC25A13, FBXO5, HMGB1, SYMPK, IL12RB1, ESYT1, WDR5, OGDH, IMP4, TIMM17B, ASAP2, GORASP2, DCUN1D5, FEN1, ADAM15, RHBDF2, TNFRSF10B,
YIF1A, S100A2, AP5Z1, CLDN3, ZFYVE21, TRMT2B, TM7SF2, KIF11, TCP11, OR7E156P, ARHGEF5, LPAR2, FZD7, SYK, SAC3D1, GTSE1, TSPAN9, SFN, CHKA, ABO, RAB39B, TIMELESS, VANGL1, JPT1, ATF5,
CCS, HMGB3, STRAP, LONP1, RACK1, HARS1, PTPN2, CENPV, FAM234A, PA2G4, TSKU, TNFRSF11B, PARP4, ODF2, CXXC5, SLC12A9, PHB2, PDLIM7, SMC5, MEGF8, SNU13, SLC9D1, TTPAL, HSPA4, SNRPA,
CDC42BPB, HTR1E, ABLIM1, MTHFD1, RCN2, MKI67, PDX1, TUBGCP3, MAVS, LOC100506469, FADS3, EBNA1BP2, RARA, GLRX5, MACROD1, TKFC, STK26, CCT4, ATR, AIMP2, ARAF, MEN1, TP53I13, MEGF6, GPS1,
CTNNAL1, RNF216, POLE3, TLE3, ZDHHC13, STK16, FBXO45, GSTP1, RFXANK, NHP2, RBCK1, EIF4EBP1, MORC2, ANXA2P3, C11orf24, PNMT, H6PD, SHKBP1, DAP, EIF2S2, AXL, THOC7, MAPKAPK3, PKM, RAPGEF1,
DONSON, DNAAF5, COX11, U2AF1, CHID1, URGCP, ERCC1, INPP5K, ABHD6, GPR107, C1QTNF1, CD46, REXO4, NT5C3B, SSRP1, EHD4, G3BP1, PRKD2, CHERP, DLST, PRMT5, MRS2, VIL1, POLR2L, TAF4,
POLD2, GRK6, WRAP73, NPM3, KPNB1

Low expression (389):
SLC25A28 SH3BGRL ELL2 RBX1 ASH2L PFDN5 PPP1R11 SEC22B RPS27 CDC42 TAOK3 NDUFB8 CRADD NR3C1 COMMD3 HECTD3 ATXN7L3B CD19 GPSM3 HAX1 HSD17B14 PRKAG1 YY1AP1 HLA-DRB6 TCTN3
PLAAT4 COX7C ZNF32 PTP4A3 AKR1B1 LMBRD1 KIR2DS1 ZNF24 RANBP6 ENSA STX12 GTF2H5 TGFB3 SASH3 ATG4C RNF10 PPP3CB QTMAN NDN SOD2 MORF4L1 DDX59 SRGN GSTM3 PRUNE1
SIGLEC15 PIAS1 CTSH NDUFS4 TESC ZNF592 MTMR9 TRAPPC8 CHRNA3 BRK1 RPL9 TBC1D15 OASL SSBP2 HLA-DPB1 NRIP1 COX6C RPS29 PTAFR EPS15 CRBN TPMT FBXO9 RASA1 RPL30
COX7A2 FRA10AC1 NEDD8 PPM1A MAPRE2 CHD9 LAMTOR5 STOM DECR1 BASP1 MSL2 ACTR10 PTPRO SLCO2B1 MPPE1 CCND2 ATP6V1E1 RAMP3 SLC6A12 FABP2 HNRNPL EFCAB14 PPM1K PPP1R12B VPS28
DIRC1 IFNGR1 SMAD2 RO60 ATP2B4 TERF1 ZNF468 IGKV1-5 ASCC1 UQCRB KLHL9 TMEM165 MGMT BRPF1 NCOA2 BDH2 SGSM3 SNUPN SEMA4G SCGB1A1 RSBN1 TCF4 TERF2IP ARFGEF1 TTC28
RTL8C NUDT3 POGZ MPC1 MRPS33 GPBP1L1 PRRC2C GLYR1 PPP2R5A WSB1 HLA-DMB RPS12 ADD1 WDR7 RPL23A BEST1 SNX3 MICU1 INSR ZMAT5 VSTM4 BSDC1 TYROBP HBB MAP2K6
CYB5R1 GFOD3P CELF2 UBL5 ATP5F1C YTHDC1 RPS23 SCD5 RPL34 LOC339803 COX4I1 RPL24 CHKB ING4 QKI H2BC13 BCL6 PBRM1 SHOC2 PBXIP1 TAF11 DDX17 ZSCAN18 H4C3 LST1
ARID5A STX19 UBE2L6 ZRANB2 PTCRA TNKS ARHGEF15 BAIAP3 CAPN7 GRAP ITM2A EBAG9 CTSK RMDN3 RPS4Y1 PHKB TTLL3 PIK3R1 ZHX1 KPNA6 TSLIG1 ANKRA2 TMED3 CYB5R3 CASC3
ADA2 CD55 TMT1A SNRK SPX KCTD12 IRF9 PNISR RABGAP1L GPR162 KAT7 RGS2 TSC22D3 SLC13A2 CXXC1 RCHY1 SFSWAP DTX4 FEM1B CDK17 NBN CNOT2 CUTC PDGFRB COMT
CNOT9 KIAA1614 ZMIZ1 MAP3K5 BEX4 ZNF75D STAB1 GP6 PI4KB UTY CCDC110 OCIAD1 HSD17B4 RAB23 HLA-DRA PIGK PDGFC ZFC3H1 SATB1 CORO7 ZNF91 WIPF1 KLF3 COX7A1 DCAF8
RPL32 RNF5 CAMK2G TNRC6B TIMM21 SLF2 VPS35L BICRAL LSP1 PFDN1 ATG14 MON2 UBE2Q1 NARS1 RFTN1 TXNL1 KGD4 KIAA0513 PPT1 DENND1C ZMYM4 KRT36 NOP10 ARIH1 PFKFB3
LAMTOR3 STIM2 AKR1C2 BAG1 N4BP2L1 HLA-DPA1 ATF7IP2 GSDME MBD1 ARHGEF2 HNRNPC RBPJ PTK2 GSPT2 RNF122 PIK3C3 SOX4 ERCC8 THBS2 XPNPEP2 GALC FBXO34 SMARCA2 EML4 CHD1L
TSPYL5 NCOA1 RCOR3 SEC31A IFI16 ZBTB20 SDHAF4 TCF25 UBR5 GOSR1 CTSO PTP4A1 IFFO1 COX15 AKR1C1 HDHD2 TUBG2 CASP9 GML IGFALS ARL8B TXLNGY ZNF528 MARF1 RUFY2
RIDA DMXL1 ARHGDIB MGST1 ARID5B TP53TG1 ARHGAP18 ATP8A1 ITGB2 KCNAB2 RASGRP2 KRT9 BROX GIGYF2 ME2 PIGB LMO4 SEMA4A MGLL ATP5F1A EIF4G3 ALKBH1 SMIM7 MTMR3 RING1
MEGF9 DEDD ZC3H7A AP3B1 RUFY3 PLEK GNA15 ZDHHC17 SASH1 XPNPEP1 FBXL5 ZNF678 CLDN5 R3HCC1 CDC42SE1 AMT TLK1 WWP1 MXD4 POLR2K KANK1 MAF GPRIN2 RGS3 TULP2
IK LRRIQ1 TXNL4A FMNL2 SUSD6 WDR83OS ACAP1 LONP2 ITIH4 DNAJC8 DNAJC24 CRCT1 UBTF GUCY1B1

Gene set: Colorectaladenocarcinoma
A malignant tumor usually arising from the epithelium lining the large intestinal mucosa. Colon carcinoma is one of the most common malignancies in both males and females, and is especially common in North America and Europe. Grossly, most colon carcinomas are polypoid or ulcerating lesions. Microscopically, adenocarcinoma is the most frequently seen morphologic subtype. Prognosis depends on the stage of the disease (depth of invasion, metastasis to regional/distal lymph nodes or other anatomic sites). -- 2004. An adenocarcinoma arising from the colon. It is more frequently seen in populations with a Western type diet and in patients with a history of chronic inflammatory bowel disease. Signs and symptoms include intestinal bleeding, anemia, and change in bowel habits. According to the degree of cellular differentiation, colonic adenocarcinomas are divided into well differentiated, moderately, and poorly differentiated. Morphologic variants include the mucinous adenocarcinoma and signet-ring adenocarcinoma. Lymphatic or hematogenous spread can occur early in the process and lead to systemic disease.|Tumors or cancer of the COLON or the RECTUM or both. Risk factors for colorectal cancer include chronic ULCERATIVE COLITIS; FAMILIAL POLYPOSIS COLI; exposure to ASBESTOS; and irradiation of the CERVIX UTERI. (Experimental Factor Ontology, EFO_0000365)
